# meiotic nuclear division

Organism: Candidozyma auris
Source: Gene Ontology annotations
Aspect: biological process
Evidence codes: IEA electronic annotation

One of the two nuclear divisions that occur as part of the meiotic cell cycle.

Genes annotated directly (1):
- B9J08_003856: acts upstream of or within, IEA

Further genes annotated to more specific terms (26):
- B9J08_000074
- B9J08_000488
- B9J08_000499
- B9J08_000907
- B9J08_001075
- B9J08_001130
- B9J08_001230
- B9J08_001348
- B9J08_001616
- B9J08_001890
- B9J08_002064
- B9J08_002403
- B9J08_002497
- B9J08_002521
- B9J08_003034
- B9J08_003387
- B9J08_003424
- B9J08_003740
- B9J08_004086
- B9J08_004166
- B9J08_004307
- B9J08_004791
- B9J08_005144
- B9J08_005411
- HRR25 (serine/threonine protein kinase HRR25)
- RAD51 (recombinase RAD51)

Identifier: GO:0140013
Synonyms: meiosis
Parent terms: is a nuclear division; is a meiotic cell cycle process
Child terms with annotated genes: meiosis I (22); meiosis II (1); meiotic chromosome segregation (13)
